# Cardiovascular Diseases

Organism: Homo sapiens
Source: Harmonizome dataset HuGE Navigator Gene-Phenotype Associations
Set type: phenotype
Association: gene-phenotype associations by automated GWAS curation
Measurement: genetic association by text-mining

Genes (2170):
A2M ABCA1 ABCA2 ABCA4 ABCA7 ABCB1 ABCB11 ABCB4 ABCB8 ABCC1 ABCC2 ABCC3 ABCC4 ABCC5 ABCC8 ABCC9 ABCD3 ABCG1 ABCG2 ABCG4 ABCG5 ABCG8 ABL1 ABL2 ABO
ABTB3 ACAA1 ACAA2 ACACA ACACB ACADL ACADM ACADS ACAN ACAP3 ACAT1 ACAT2 ACD ACE ACE2 ACER3 ACHE ACKR1 ACLY ACOT11 ACOX2 ACP1 ACSM1 ACSM3 ACSS2
ACTA2 ACTC1 ACTL6B ACTN3 ACTN4 ACVRL1 ADA ADAM10 ADAM17 ADAM33 ADAMTS1 ADAMTS13 ADAMTS7 ADAMTS9 ADAMTSL1 ADD1 ADD2 ADD3 ADGRB3 ADGRE5 ADGRF5 ADGRV1 ADH1A ADH1B ADH1C
ADIPOQ ADIPOR1 ADIPOR2 ADISSP ADK ADM ADORA1 ADORA2A ADORA2B ADORA3 ADRA1A ADRA1B ADRA1D ADRA2A ADRA2B ADRB1 ADRB2 ADRB3 AFF1 AFG1L AGBL5 AGER AGO1 AGT AGTR1
AGTR2 AGTRAP AGXT2 AHCY AHR AHSG AIFM1 AKIP1 AKNA AKR1B1 AKR1B10 AKT1 AKT2 AKT3 ALAD ALAS1 ALCAM ALDH1L1 ALDH2 ALMS1 ALOX12 ALOX12B ALOX15 ALOX5 ALOX5AP
ALPL AMBP AMELX AMOT AMPD1 AMT ANGPT4 ANGPTL3 ANGPTL4 ANK2 ANKMY1 ANKRD13D ANKRD27 ANKRD40 ANKRD52 ANKRD60 ANKS1A ANKS1B ANO1 ANP32A ANXA1 ANXA2 ANXA4 AP3B1 APAF1
APBB1 APBB2 APC APC2 APCS APH1A APH1B APLN APOA1 APOA2 APOA4 APOA5 APOB APOBEC1 APOBEC2 APOC1 APOC2 APOC3 APOC4 APOD APOE APOH APOL1 APOLD1 APOM
APOO APP APPL1 AQP1 AQP10 AQP3 AR ARF1 ARF3 ARG1 ARHGAP4 ARHGAP45 ARHGAP6 ARHGAP8 ARHGEF1 ARHGEF5 ARL6 ARMC9 ARMS2 ARNT ARSB ART3 AS3MT ASAH1 ASCC3
ASCL1 ASF1B ASIP ASS1 ASTL ATAD3B ATF1 ATF2 ATF3 ATF6 ATF6B ATG9B ATIC ATM ATOH8 ATP13A1 ATP13A3 ATP1A1 ATP1A2 ATP1B1 ATP2A2 ATP2B1 ATP2B2 ATP4B ATP6AP1
ATP6V0D1 ATP6V1B1 ATP6V1D ATP6V1G2 ATP8B2 ATRIP ATXN2 AUTS2 AVEN AVPR1A AVPR2 AXDND1 AXIN1 AXL B2M B3GALT6 B3GAT2 B3GNT9 BACE1 BACE2 BAD BAG1 BAG3 BAG4 BAG5
BAG6 BAHD1 BAK1 BAX BAZ1B BBS2 BCAM BCAR3 BCAT1 BCDIN3D BCHE BCKDK BCL11A BCL11B BCL2 BCL2A1 BCL2L10 BCL2L12 BCL2L14 BCL2L2 BCL3 BCL7B BCL9 BCO2 BDKRB1
BDKRB2 BDNF BET1 BGLAP BHLHE40 BHLHE41 BHMT BHMT2 BICD1 BID BIK BIRC2 BIRC3 BLM BLMH BLTP1 BMAL1 BMAL2 BMP1 BMP10 BMP2 BMP3 BMP4 BMP7 BMPR2
BNC2 BOLL BORCS8 BORCS8-MEF2B BPI BRAP BRCA2 BRD8 BRINP3 BRIP1 BRPF1 BRS3 BRSK1 BSG BSND BTK BUD13 BZW2 C10orf55 C15orf62 C17orf78 C19orf25 C1orf167 C1QA C1QBP
C1QC C2 C2CD4A C2CD4B C3 C4A C4B C5 C5AR2 C6 C6orf47 C7 C8A C9 CA9 CABCOCO1 CABIN1 CACNA1A CACNA1C CACNB2 CACNG4 CACTIN CADM1 CADPS CALCA
CALCR CALM1 CALM2 CALM3 CALR CALU CAMK1 CAMK1D CAMK1G CAMK2G CAMKK2 CAMTA1 CAPN10 CAPN2 CAPN5 CAPN6 CAPNS1 CAPNS2 CAPZA3 CARD10 CARD16 CARD8 CARTPT CASP1 CASP3
CASP7 CASP8 CASP9 CASR CAST CAT CAV1 CAV2 CAV3 CAVIN3 CBR3 CBS CCDC57 CCDC61 CCDC86 CCKAR CCKBR CCL11 CCL18 CCL2 CCL20 CCL21 CCL27 CCL28 CCL5
CCM2 CCNI CCR1 CCR2 CCR4 CCR5 CCRL2 CD14 CD22 CD226 CD36 CD37 CD3E CD40 CD40LG CD44 CD48 CD53 CD69 CD72 CD74 CD79A CD79B CD86 CD9
CDC123 CDH11 CDH13 CDH5 CDHR5 CDIN1 CDIPT CDK4 CDK5 CDK5R1 CDK5RAP1 CDK6 CDKAL1 CDKN1A CDKN1B CDKN2A CDKN2B CDKN2B-AS1 CDS1 CDS2 CEBPA CEBPD CEL CELA1 CELA2A
CELF2 CELF3 CELSR2 CENPP CENPS CEP120 CEP57 CEP85L CERKL CES2 CETP CFAP43 CFAP77 CFB CFD CFH CFHR1 CFLAR CFP CFTR CGREF1 CHAT CHCHD10 CHGB CHIT1
CHKB CHN2 CHRD CHRM1 CHRM2 CHRM5 CHRNA1 CHRNA3 CHRNA5 CHRNB4 CHRND CHRNG CHUK CIB1 CIC CIITA CILP2 CIMAP1B CISH CIT CKM CLASP1 CLCA1 CLCN1 CLCN6
CLCNKA CLCNKB CLEC16A CLIC1 CLOCK CLPTM1 CLTA CLTB CLTC CLU CLUH CLUL1 CMA1 CMIP CNN1 CNP CNR1 CNR2 CNTF CNTLN CNTN4 CNTN5 CNTNAP2 COBLL1 COG2
COL11A1 COL11A2 COL16A1 COL1A1 COL1A2 COL24A1 COL28A1 COL2A1 COL3A1 COL4A1 COL4A2 COL4A5 COL4A6 COL5A1 COL5A2 COL8A1 COL9A1 COL9A2 COMMD10 COMP COMT CORIN COX7A1 CP CPA6
CPAMD8 CPB2 CPE CPEB4 CPNE9 CPS1 CPSF4 CPT1A CPT1B CPT1C CPT2 CPTP CR1 CRAT CREB1 CREBBP CREM CRHR1 CRISPLD2 CRKL CRP CRPPA CRTC1 CRY2 CSDE1
CSF1 CSF2 CSF2RB CSF3 CSHL1 CSK CSMD2 CSNK1A1 CSNK1E CSNK2A1 CSNK2A2 CSNK2B CSRP3 CST1 CST3 CST9 CST9L CSTB CTDSP1 CTF1 CTH CTLA4 CTNNA1 CTNNA2 CTNNA3
CTNNB1 CTNNBL1 CTSB CTSD CTSF CTSG CTSH CTSK CTSS CUBN CX3CL1 CX3CR1 CXCL12 CXCL16 CXCL8 CXCR1 CXCR2 CXCR4 CXCR5 CYB5R1 CYB5R4 CYBA CYBRD1 CYLD CYP11B1
CYP11B2 CYP17A1 CYP19A1 CYP1A1 CYP1A2 CYP1B1 CYP24A1 CYP26A1 CYP27A1 CYP27B1 CYP2B6 CYP2C19 CYP2C8 CYP2C9 CYP2D6 CYP2E1 CYP2J2 CYP2R1 CYP3A4 CYP3A5 CYP46A1 CYP4B1 CYP4F2 CYP7A1 CYP7B1
CYSLTR1 CYSLTR2 DAB1 DACH1 DACH2 DAG1 DBH DBP DCC DCN DDAH1 DDAH2 DDC DDI1 DDN DDT DDTL DDX39B DENND1A DES DESI1 DGAT1 DGAT2 DGCR8 DGKB
DHCR7 DHFR DIABLO DIP2C DLC1 DLG3 DLG4 DLGAP1 DLGAP2 DLST DMD DMGDH DMP1 DMPK DMXL2 DNAH11 DNAJB11 DNAJC17 DNAJC4 DNASE1 DNASE1L1 DOCK2 DOCK7 DOK2 DPEP3
DPH6 DPP10 DPP4 DPP6 DPPA4 DPT DRD1 DRD2 DRD3 DRD4 DSG2 DSP DUOX2 DUSP1 DUSP10 DUSP2 DUSP23 DUSP5 DUSP6 DVL2 DXO EBF2 ECE1 ECHS1 EDAR
EDIL3 EDN1 EDN2 EDN3 EDNRA EDNRB EFR3B EGF EGFL7 EGFR EGR1 EGR2 EGR3 EIF2A EIF2AK2 EIF2AK3 EIF2B1 EIF2B2 EIF2B5 EIF4EBP2 ELAC2 ELAVL1 ELK1 ELMOD1 ELN
ELOVL2 ELOVL4 ELOVL5 ELP1 EMD EMID1 EMILIN2 EN1 ENG ENPP1 ENTPD6 ENTREP2 ENTREP3 EP300 EPAS1 EPHA1 EPHB2 EPHX1 EPHX2 EPO ERAP1 ERBB3 ERBB4 ERCC2 ERI2
ERI3 ERN1 ERN2 ERP44 ESR1 ESR2 ESRRA ESS2 ETNK1 ETV5 ETV6 EVC EVI5 EXT2 EYA2 EZR F10 F11 F11R F12 F13A1 F13B F2 F2R F2RL1
F2RL2 F2RL3 F3 F5 F7 F8 F8A1 F9 FAAH FABP1 FABP2 FABP3 FABP4 FABP6 FADS1 FADS2 FADS3 FAF1 FAIM FAM107B FAM114A1 FAM151A FAM167B FAM32A FAM50A
FANCA FANCC FANCG FANCM FARS2 FAS FASN FASTKD3 FBL FBN1 FBN2 FBXL8 FCAR FCER1A FCER1G FCGR2A FCGR3A FCGR3B FCHSD1 FCRLB FDFT1 FEM1A FER FES FFAR1
FGA FGB FGF1 FGF13 FGF2 FGF23 FGF5 FGFR1 FGFR2 FGFR3 FGFRL1 FGG FGL1 FGL2 FHIT FHL5 FIBP FIGN FKBP1A FKBP1AP4 FKBP2 FKBP3 FLG FLII FLNA
FLNC FLT1 FLT3 FLT4 FMN2 FMO1 FMO2 FMO3 FMO4 FN1 FN3K FNDC4 FOCAD FOLH1 FOLR1 FOLR2 FOS FOSL1 FOXA2 FOXC1 FOXC2 FOXO3 FOXP1 FOXP2 FOXP4
FOXRED1 FRK FRMD4B FRMD5 FRMPD4 FSD1 FSHR FSTL4 FTCD FTO FURIN FUT2 FUT3 FUT6 FXN FXYD5 FXYD7 FYN G6PC2 G6PD GAA GAB1 GAB2 GAB3 GABRA1
GABRA2 GABRA4 GABRA5 GAD2 GAL GALK1 GALNT2 GALR1 GAPDH GAR1 GARIN5B GAS7 GATA2 GATA4 GATA6 GATM GBA1 GBE1 GBF1 GC GCDH GCG GCH1 GCHFR GCK
GCKR GCLC GCLM GDF15 GEMIN4 GGCX GGH GGNBP1 GH1 GHR GHRH GHRHR GHRL GHSR GIP GIPC1 GIPR GJA1 GJA4 GJA5 GJC1 GLA GLIPR1 GLP1R GLP2R
GMIP GMNN GNA14 GNAI1 GNAI2 GNAS GNB3 GNG2 GNG8 GNPDA2 GOLGA7 GORASP1 GOSR2 GP1BA GP5 GP6 GPAM GPANK1 GPATCH4 GPATCH8 GPHN GPLD1 GPR55 GPSM3 GPX1
GPX2 GPX3 GPX4 GPX5 GPX6 GPX7 GRB2 GRID1 GRIN3A GRK2 GRK3 GRK4 GRK5 GRK6 GRK7 GRM1 GRM3 GRM5 GRM7 GRM8 GRN GSDMB GSK3B GSR GSS
GSTA1 GSTA2 GSTM1 GSTM2 GSTM3 GSTM4 GSTO1 GSTO2 GSTP1 GSTT1 GTF3C5 GTSE1 GUCY1A1 GUCY1B1 GYS1 GZMH HABP2 HACD1 HAL HAS3 HAVCR1 HAVCR2 HBB HBEGF HCAR1
HCAR2 HCAR3 HCFC1 HCFC1R1 HCN2 HCN4 HCRTR2 HDAC10 HDAC2 HDAC4 HDAC5 HDAC6 HDAC7 HDAC8 HDAC9 HDLBP HEATR5B HEBP1 HERC2 HES7 HEXB HFE HGF HHEX HIF1A
HINFP HINT2 HIRA HIVEP3 HLA-A HLA-B HLA-DMA HLA-DMB HLA-DOA HLA-DPA1 HLA-DPB1 HLA-DQA1 HLA-DQA2 HLA-DQB1 HLA-DRA HLA-DRB1 HLA-G HMBS HMGA1 HMGA2 HMGCR HMGCS1 HMGCS2 HMOX1 HNF1A
HNF1B HNF4A HNRNPA1 HNRNPH2 HNRNPUL1 HOXD13 HP HPGD HPGDS HPR HPS1 HPX HRG HRH1 HRH2 HSD11B1 HSD17B4 HSD17B8 HSD3B1 HSD3B2 HSF4 HSH2D HSP90AA1 HSP90AB1 HSP90B1
HSPA12B HSPA1A HSPA1B HSPA1L HSPA2 HSPA5 HSPA8 HSPB2 HSPB7 HSPD1 HSPG2 HTR1B HTR2A HTR2B HTR2C HTR3A HTR3B HTR3D HTRA1 HYOU1 IAPP ICAM1 ICAM3 ICAM4 ICAM5
ICOSLG IDE IDS IDUA IFI30 IFIH1 IFNA1 IFNAR1 IFNAR2 IFNB1 IFNE IFNG IFNGR1 IFNGR2 IGF1 IGF1R IGF2 IGF2-AS IGF2BP2 IGF2BP3 IGF2R IGFBP1 IGFBP2 IGFBP3 IGFBP4
IGFBP5 IGFBP6 IGHV3-75 IKBKB IKBKE IKZF2 IL10 IL10RA IL10RB IL10RB-DT IL11 IL11RA IL12A IL12B IL12RB1 IL12RB2 IL13 IL13RA1 IL15 IL16 IL17C IL17F IL17RB IL18 IL18BP
IL18R1 IL18RAP IL1A IL1B IL1R1 IL1R2 IL1RAP IL1RAPL1 IL1RN IL2 IL20RA IL23R IL2RA IL2RB IL3 IL33R IL36A IL36RN IL38 IL4 IL4R IL5 IL5RA IL6 IL6R
IL6ST IL7 IL9 ILF3 IMMP1L INHBC INMT INPP5D INS INS-IGF2 INSIG1 INSIG2 INSR INTS11 IPCEF1 IQCK IQGAP2 IRAK1 IRAK2 IRAK3 IRAK4 IRF1 IRF3 IRF5 IRS1
IRS2 IRS4 IRX4 ISCA2 ISG15 ITGA1 ITGA2 ITGA2B ITGA4 ITGAE ITGAL ITGAM ITGAV ITGB1 ITGB2 ITGB3 ITGB4 ITGB5 ITGB6 ITGBL1 ITLN1 ITLN2 ITPKB ITPR2 ITPR3
JAG1 JAK1 JAK2 JAK3 JAM3 JAZF1 JMJD7 JMJD7-PLA2G4B JPT2 JUN KAT7 KAT8 KCNA1 KCNA10 KCNA5 KCNB2 KCNC1 KCNE1 KCNE2 KCNE3 KCNH2 KCNH4 KCNH7 KCNH8 KCNIP1
KCNJ1 KCNJ11 KCNJ2 KCNK2 KCNK4 KCNK9 KCNMB1 KCNQ1 KCNQ3 KCNQ5 KCTD15 KDR KHK KIF5A KIF6 KIFC3 KIRREL2 KITLG KL KLC1 KLC3 KLF2 KLF3 KLF5 KLHL29
KLK1 KLK15 KLK2 KLK3 KMT2C KNG1 KRIT1 KRR1 KRT5 KRT74 KSR2 L1CAM L3MBTL4 LALBA LAMA1 LAMA5 LAMC3 LAMP2 LAMP3 LBP LBR LCAT LCN1 LCT LDLR
LDLRAP1 LEFTY1 LEP LEPR LEPROT LGALS1 LGALS14 LGALS2 LGALS3 LGR5 LHCGR LIF LIG1 LILRB1 LILRB3 LINC01098 LINGO2 LIPA LIPC LIPE LIPF LIPG LLGL1 LMAN1 LMNA
LMNB1 LMNB2 LMOD1 LOC100130476 LOC100131540 LOC100287015 LOC100288152 LOC400682 LOC644662 LOXL1 LPA LPAL2 LPAR1 LPCAT2 LPIN1 LPL LPXN LRAT LRP1 LRP2 LRP5 LRP6 LRP8 LRPAP1 LRRFIP1
LSM2 LSP1 LSS LST1 LTA LTA4H LTB LTB4R LTBP4 LTC4S LUC7L LUM LY6G5B LY6G6C LY96 LYPD5 LYPLAL1 LYRM4 LYZL1 LZIC MACF1 MADD MAF MAGEL2 MAGI2
MAML1 MAOA MAOB MAP1A MAP2 MAP2K5 MAP2K6 MAP3K1 MAP3K3 MAP3K5 MAP3K6 MAP4K2 MAP4K3 MAP7 MAPK1 MAPK11 MAPK12 MAPK13 MAPK14 MAPK7 MAPK8 MAPKAP1 MAPKAPK3 MAPKBP1 MAPT
MARCHF9 MARS1 MASP2 MAT1A MAT2A MAT2B MATN2 MBL2 MBTPS1 MC4R MC5R MCF2L MCL1 MCM10 MCM8 MDFI MDGA2 MDM2 MDM4 MECP2 MED1 MED12L MED22 MED23 MEF2A
MEF2B MEF2C MEF2D MEFV MEIS1 MEIS2 MEN1 MEPE METAP1D METTL1 MFAP1 MFAP3 MGAM MGAT4B MGAT5B MGLL MGMT MGP MIA3 MICAL1 MIF MIF-AS1 MINDY4 MIP MIR99AHG
MKI67 MKKS MKRN3 MLF1 MLLT10 MLX MLXIPL MLYCD MMAB MMADHC MME MMP1 MMP10 MMP11 MMP12 MMP13 MMP14 MMP15 MMP16 MMP19 MMP2 MMP20 MMP24 MMP25 MMP27
MMP3 MMP8 MMP9 MOG MOK MPDZ MPHOSPH9 MPIG6B MPO MRPL10 MRPS18A MS4A2 MS4A6A MSH3 MSI2 MSR1 MSRA MST1R MT-TL1 MT1A MT2A MTARC1 MTCH2 MTHFD1 MTHFD1L
MTHFR MTHFS MTHFSD MTMR9 MTNR1A MTNR1B MTOR MTR MTRR MTTP MUTYH MVD MVK MX2 MYB MYBPC1 MYBPC2 MYBPC3 MYC MYD88 MYH1 MYH15 MYH3 MYH4 MYH6
MYH7B MYH8 MYH9 MYL3 MYLK MYO16 MYO1D MYO6 MYOCD MYOF MYOM3 MYOT MYRF MZT2A MZT2B NAA10 NAA25 NAB2 NADSYN1 NAGS NAMPT NAT1 NAT2 NAV3 NBEA
NBPF3 NCAM1 NCAM1-AS1 NCAPH2 NCF2 NCF4 NCKAP5 NCOA1 NCOA2 NCOA3 NCOR1 NCR3 NCSTN NDUFC2 NDUFS2 NDUFV2 NEB NEBL NECTIN2 NECTIN3 NEDD4L NEGR1 NELL1 NETO1 NEUROD1
NEXN NF1 NFAT5 NFATC1 NFATC2 NFATC3 NFATC4 NFE2L2 NFE2L3 NFIA NFIB NFKB1 NFKB2 NFKBIA NFKBIB NFKBIE NFKBIL1 NFRKB NHS NISCH NKAIN2 NKX2-5 NLRP1 NLRP12 NLRP3
NLRX1 NMBR NMNAT1 NMT2 NOCT NOD1 NOD2 NODAL NOL12 NOL3 NOP9 NOS1 NOS1AP NOS2 NOS3 NOTCH2 NOTCH3 NOVA1 NOX3 NOX4 NPAS2 NPAS3 NPAT NPC1 NPC1L1
NPC2 NPHS1 NPHS2 NPPA NPPB NPPC NPR2 NPR3 NPSR1 NPY NPY1R NPY2R NQO1 NR1D1 NR1H2 NR1H3 NR1H4 NR1I2 NR2F2 NR3C1 NR3C2 NR4A2 NR5A2 NRAS NRF1
NRG1 NRG3 NRG4 NRM NSMAF NSUN2 NT5DC1 NTM NTNG1 NTRK1 NTRK2 NUCB2 NUDT22 NUDT6 NUP133 NUTF2 OASL OAZ1 OCA2 ODAD1 OFD1 OGA OGG1 OGN OLR1
OMP OPCML OR10J1 OR10J3 OR13G1 OR2A25 OR8S1 OSBP OSBP2 OSBPL11 OSBPL2 OSBPL7 OSBPL9 OSM OST4 OTX2 P2RX4 P2RX6 P2RX7 P2RY1 P2RY12 P2RY13 P2RY2 P4HB PABPC4
PAFAH1B1 PAFAH1B2 PAG1 PALB2 PALLD PALMD PAN2 PAPOLG PARD3 PARD6A PARP1 PARP15 PARP2 PARP3 PAX3 PBX1 PBX2 PBX3 PBX4 PCBP4 PCCA PCCB PCDH15 PCDH9 PCIF1
PCK1 PCMT1 PCNX2 PCNX3 PCSK1 PCSK2 PCSK4 PCSK5 PCSK6 PCSK9 PCTP PCYT1B PDE10A PDE11A PDE1A PDE1B PDE2A PDE3A PDE3B PDE4A PDE4B PDE4C PDE4D PDE6A PDE6C
PDE7A PDE7B PDE8A PDE8B PDGFB PDGFC PDGFD PDGFRA PDGFRB PDIA2 PDSS2 PDX1 PDZK1 PDZK1IP1 PDZRN4 PEA15 PELO PEMT PEPD PER2 PER3 PERP PEX14 PEX7 PF4
PFKP PGAP3 PGBDF PGD PGLYRP1 PGLYRP2 PGR PHACTR2 PHACTR3 PHAF1 PHEX PHF12 PI4KA PIAS3 PIGO PIGR PIK3C2B PIK3CA PIK3CB PIK3CD PIK3CG PIK3R1 PIP4K2B PITX2 PJVK
PKD2 PKIG PKN1 PKN2 PKNOX2 PKP1 PKP3 PLA1A PLA2G12A PLA2G15 PLA2G1B PLA2G2A PLA2G2D PLA2G4A PLA2G4B PLA2G4C PLA2G4D PLA2G4E PLA2G4F PLA2G5 PLA2G6 PLA2G7 PLAAT2 PLAAT4 PLAC4
PLAT PLAU PLAUR PLCB2 PLCB3 PLCB4 PLCD1 PLCD3 PLCD4 PLCG1 PLCH1 PLCL1 PLCZ1 PLD1 PLD2 PLEK PLEKHB1 PLG PLGLB1 PLGLB2 PLIN1 PLN PLOD2 PLPP3 PLTP
PLXNA4 PMP22 PMVK PNMT PNN PNP PNPLA2 PNPLA3 PNPT1 POC5 PODN POLD1 POLG2 POLR2A POLR3A POMC PON1 PON2 PON3 POPDC3 POR POSTN POT1 POU2AF1 POU2F2
PPARA PPARD PPARG PPARGC1A PPARGC1B PPBP PPP1R14B PPP1R1A PPP1R1B PPP1R1C PPP1R3B PPP1R9A PPP2R2B PPP3CA PPP3CB PPP3R1 PPP3R2 PRCP PRDM2 PRKAA1 PRKAA2 PRKAB1 PRKAB2 PRKACB PRKAG1
PRKAG2 PRKAG3 PRKCB PRKCD PRKCG PRKCQ PRKCZ PRKD2 PRKG1 PRKN PRKRA PRLHR PRMT3 PRNP PROC PROCR PROK1 PROK2 PROP1 PROS1 PROZ PRPF8 PRR5-ARHGAP8 PRRC2A PRRT4
PRTN3 PSEN1 PSEN2 PSENEN PSMA6 PSMB10 PSMB8 PSMB9 PSMD1 PSRC1 PTAFR PTBP1 PTCD3 PTCH1 PTCHD4 PTEN PTER PTGDR PTGDR2 PTGDS PTGER1 PTGER2 PTGER3 PTGER4 PTGES
PTGFR PTGIR PTGIS PTGR1 PTGS1 PTGS2 PTH PTH1R PTHLH PTK2B PTK6 PTPN1 PTPN11 PTPN2 PTPN22 PTPRD PTPRM PTPRN2 PTPRO PTX3 PUS7L PYY R3HDM2 RAB11B RAB15
RAB26 RAB5A RABAC1 RACGAP1 RAD23A RAD9A RAF1 RAG1 RALGPS1 RAMP2 RAMP3 RANBP17 RAP2B RARA RARB RARG RASIP1 RAVER1 RBBP4 RBBP7 RBP1 RBP4 RECK REEP5 REEP6
REG3A REL RELA RELB REN RENBP REST RETN RFC1 RFC3 RFX2 RGL3 RGPD1 RGS1 RGS2 RGS3 RGS4 RGS7 RHBDF2 RHBG RHCE RHCG RHOA RIC3 RILP
RING1 RINL RIPK1 RIPPLY2 RNASEK RNASEL RNF157 RNF175 RNF216 RNF220 RNF26 RNF8 RNFT1 RNLS ROCK1 ROCK2 ROR1 RORA ROS1 RPGRIP1L RPIA RPL10 RPL13A RPL18 RPL7A
RPLP0P4 RPS19 RPS6KA1 RPS6KB1 RREB1 RRP9 RSRC1 RTEL1 RUNDC3B RUNX1 RUNX2 RXFP1 RXRA RXRB RXRG RYR2 RYR3 S100A6 S1PR1 S1PR3 SAA1 SAA2 SAA4 SACK1E SALL1
SAMD4A SAMD4B SAMM50 SARDH SARM1 SASH1 SBNO2 SCAF1 SCAF4 SCAP SCARB1 SCARB2 SCD SCD5 SCGB1A1 SCHIP1 SCN5A SCNN1A SCNN1B SCNN1D SCNN1G SCO1 SCO2 SCP2 SDC2
SDC4 SDCCAG8 SDF4 SDHAF3 SDHB SDHD SEBOX SEC16B SELE SELL SELP SELPLG SEMA3G SEMA4B SEMA5A SMIM29 SNHG32 STN1 VPS35L VPS50
